Organism: Mus musculus
Source: Mouse Genome Informatics, Mammalian Phenotype annotations of single-gene genotypes

Genes whose perturbation gives this phenotype (3):
- Hoxb1 (homeobox B1): Hoxb1<tm1Mrc>/Hoxb1<tm1Mrc> PMID:8898234; Hoxb1<tm2Mrc>/Hoxb1<tm2Mrc> PMID:8898234
- Hoxa1 (homeobox A1): Hoxa1<tm3.1Mrc>/Hoxa1<tm4(Hoxb1)Mrc> PMID:16890163
- Hoxb2 (homeobox B2): Hoxb2<tm1Mrc>/Hoxb2<tm1Mrc> PMID:9012503

Phenotype: facial paralysis
severe or complete loss of power of voluntary movement in muscles of the face through injury or disease of it or its nerve supply; facial muscles are innervated by the facial nerve (i.e., the seventh cranial nerve)
Identifier: MP:0030141
Synonyms: facial muscle paralysis; paralysis of the muscles of the face
Parent terms: is a paralysis
